PMC7566571-supp 075176.120 Supplemental Tables.xlsx-Supplemental Table S9-Down In OE HAC And Down In MSC Chond 1
Homo sapiens, Enrichr library Rummagene signatures

Study: PMC7566571
Set type: gene sets mined from supplementary tables of open-access papers
Resource: https://rummagene.com/

Labelled down (53):
- ACTA2 (actin alpha 2, smooth muscle)
- ALDH3A2 (aldehyde dehydrogenase 3 family member A2)
- ATP6V1B2 (ATPase H+ transporting V1 subunit B2)
- BASP1 (brain abundant membrane attached signal protein 1)
- CEMIP (cell migration inducing hyaluronidase 1)
- CNN2 (calponin 2)
- COMMD7 (COMM domain containing 7)
- CXCL12 (C-X-C motif chemokine ligand 12)
- DUSP1 (dual specificity phosphatase 1)
- DUSP5 (dual specificity phosphatase 5)
- ERRFI1 (ERBB receptor feedback inhibitor 1)
- FOS (Fos proto-oncogene, AP-1 transcription factor subunit)
- FTH1 (ferritin heavy chain 1)
- FYCO1 (FYVE and coiled-coil domain autophagy adaptor 1)
- GBP1 (guanylate binding protein 1)
- GBP2 (guanylate binding protein 2)
- GBP3 (guanylate binding protein 3)
- GEM (GTP binding protein overexpressed in skeletal muscle)
- GLIPR2 (GLI pathogenesis related 2)
- GPD1L (glycerol-3-phosphate dehydrogenase 1 like)
- HMOX1 (heme oxygenase 1)
- IFI44 (interferon induced protein 44)
- IL6 (interleukin 6)
- INSIG1 (insulin induced gene 1)
- KCNJ2 (potassium inwardly rectifying channel subfamily J member 2)
- LPIN1 (lipin 1)
- MNDA (myeloid cell nuclear differentiation antigen)
- MOCS1 (molybdenum cofactor synthesis 1)
- MVP (major vault protein)
- NDP (norrin cystine knot growth factor NDP)
- NFKBIZ (NFKB inhibitor zeta)
- PHLDA1 (pleckstrin homology like domain family A member 1)
- PLEKHF1 (pleckstrin homology and FYVE domain containing 1)
- PLPP3 (phospholipid phosphatase 3)
- PPP1R15A (protein phosphatase 1 regulatory subunit 15A)
- PRDM1 (PR/SET domain 1)
- PYHIN1 (pyrin and HIN domain family member 1)
- RASD1 (ras related dexamethasone induced 1)
- RGL1 (ral guanine nucleotide dissociation stimulator like 1)
- RND3 (Rho family GTPase 3)
- SLC2A14 (solute carrier family 2 member 14)
- SLC2A3 (solute carrier family 2 member 3)
- STING1 (stimulator of interferon response cGAMP interactor 1)
- STMN3 (stathmin 3)
- SVIL (supervillin)
- SYTL2 (synaptotagmin like 2)
- TAP1 (transporter 1, ATP binding cassette subfamily B member)
- TCF12 (transcription factor 12)
- TEAD2 (TEA domain transcription factor 2)
- TNFRSF14 (TNF receptor superfamily member 14)
- UBE2L6 (ubiquitin conjugating enzyme E2 L6)
- UGCG (UDP-glucose ceramide glucosyltransferase)
- ZFP36L1 (ZFP36 like 1 zinc finger CCCH-type)
